microRNA set: T cell receptor signaling pathway (GO:0050852)
Species: Rattus norvegicus
Database: miEAA, GO Annotations indirect mature

microRNAs (5):
rno-miR-146a-5p rno-miR-210-5p rno-miR-290 rno-miR-30a-5p rno-miR-351-3p
